# RP5-1061H20.4

Organism: Homo sapiens
Source: miEAA, NPInter mature

microRNAs (5):
- hsa-miR-103a-2-5p
- hsa-miR-106a-3p
- hsa-miR-151a-3p
- hsa-miR-3529-5p
- hsa-miR-424-5p
